Organism: Caenorhabditis elegans
Source: WormEnrichr library GO Biological Process 2018
Set type: genes annotated to a Gene Ontology biological process

Genes (13):
- clp-1 (Calpain clp-1)
- dpy-23 (AP-2 complex subunit mu)
- dyn-1 (Dynamin)
- inpp-1 (Inositol polyphosphate-related phosphatase domain-containing protein)
- lgg-1 (Protein lgg-1)
- rme-1 (Dynamin-type G domain-containing protein)
- snt-1 (C2 domain-containing protein;Synaptotagmin-1)
- unc-104 (Kinesin-like protein unc-104)
- unc-11 (Phosphatidylinositol-binding clathrin assembly protein unc-11)
- unc-116 (Kinesin heavy chain)
- unc-26 (Synaptojanin)
- unc-57 (Endophilin-A homolog)
- vha-2 (V-type proton ATPase 16 kDa proteolipid subunit c 3)

Gene set: positive regulation of necrotic cell death (GO:0010940)
